Organism: Sus scrofa
Source: Gene Ontology annotations
Aspect: biological process
Evidence codes: IEA electronic annotation; ISS sequence or structural similarity

Genes annotated directly (4):
- NMNAT1 (nicotinamide nucleotide adenylyltransferase 1): involved in, IEA
- GUK1 (guanylate kinase 1): involved in, IEA; ISS
- GMPR2 (guanosine monophosphate reductase 2): involved in, IEA
- GMPR (guanosine monophosphate reductase): involved in, IEA

Further genes annotated to more specific terms (226):
A0A287A2B0, A0A287ANB6, A0A287B063, A0A287BMJ3, A0A287BN31, A0A287BQC1, A0A287BQK5, A0A4X1VAU5, A0A5G2QF48, A0A8D0RAI5, A0A8W4F7B9, A0A8W4F7J4, A0A8W4FHF6, A0A8W4FHQ9, A0A8W4FIE7, A0A8W4FKI6, A0A8W4FN03, ABCC6, ACO1, ADA, ADCY1, ADCY10, ADCY2, ADCY3, ADCY4,
ADCY5, ADCY6, ADCY7, ADCY8, ADCY9, ADK, ADPGK, ADSL, ADSS1, ADSS2, AFMID, AK1, AK2, AK3, AK5, ALDH1L1, ALDH1L2, ALDOA, ALDOB, ALDOC, AMPD1, AMPD2, AMPD3, APRT, ASPDH,
ATIC, ATP1B1, ATP5F1A, ATP5F1B, ATP5F1C, ATP5F1D, ATP5MC1, ATP5MC2, ATP5MC3, ATP5ME, ATP5MG, ATP5PB, ATP5PD, ATP5PF, ATP5PO, ATP6, ATP6V1A, ATP6V1B2, ATP8, BPGM, CLPX, COX11, CTNS, DGUOK, DNPH1,
EEF1D, ENO1, ENO2, ENO3, ENO4, ENPP1, ENPP3, ENTPD1, ENTPD4, ENTPD7, EPHA2, F1SMF9, FMO2, G6PD, GAPDH, GAPDHS, GART, GDA, GMPS, GOT1, GOT2, GPD2, GPI, GUCY1A1, GUCY1A2,
GUCY1B1, GUCY2C, GUCY2D, H6PD, HAAO, HINT1, HK1, HK2, HK3, HKDC1, HPRT1, HSPA8, IDH1, IDH2, IDO1, IDO2, IMPDH1, IMPDH2, K7GS22, KMO, KYNU, LDHC, LOC100519871, LOC100625149, LRRK2,
MDH1, MDH1B, MDH2, ME1, MIMS2, NADK, NADK2, NADSYN1, NAMPT, NAPRT, NME1, NME2, NME3, NME4, NME5, NME6, NME7, NME9, NMNAT2, NMNAT3, NMRK2, NNMT, NNT, NOCT, NPPA,
NPPB, NPPC, NPR1, NPR2, NT5C, NT5C1A, NT5C1B, NT5C2, NT5DC4, NT5E, NT5M, NUDT12, NUDT15, NUDT17, NUDT18, NUDT2, PAICS, PAPSS1, PAPSS2, PARG, PARP1, PARP14, PC, PDE2A, PDE4A,
PDE4B, PDE4C, PDE4D, PDE8A, PDE8B, PDE9A, PFKFB2, PFKL, PFKM, PFKP, PGAM1, PGAM2, PGD, PGK1, PGK2, PGLS, PKLR, PKM, PPAT, PRPS1, PRPS2, QPRT, RAB23, RAN, RBKS,
RHOA, RPE, RPIA, SAMHD1, SARM1, SHPK, SLC25A12, SLC25A13, SLC25A22, SLC25A51, SLC4A4, SLC4A7, STOML2, SULT1B1, SULT1C3, SULT1C4, SULT1E1, SULT2B1, TALDO1, TGFB1, TK2, TPI1, UCP2, URAD, VCP,
XDH

GO term: purine nucleotide metabolic process
The chemical reactions and pathways involving a purine nucleotide, a compound consisting of nucleoside (a purine base linked to a deoxyribose or ribose sugar) esterified with a phosphate group at either the 3' or 5'-hydroxyl group of the sugar.
Identifier: GO:0006163
Synonyms: purine nucleotide metabolism
Parent terms: is a nucleotide metabolic process; is a purine-containing compound metabolic process
Child terms with annotated genes: purine nucleotide biosynthetic process (119); purine nucleotide catabolic process (60); NADP+ metabolic process (27); purine ribonucleotide metabolic process (169); purine deoxyribonucleotide metabolic process (16); NAD+ metabolic process (36); cyclic purine nucleotide metabolic process (31)
